Organism: Caenorhabditis elegans
Source: Gene Ontology annotations
Aspect: biological process
Evidence codes: IDA direct assay; IEA electronic annotation; IGI genetic interaction; IMP mutant phenotype

Genes annotated directly (43):
- lev-1 (Acetylcholine receptor subunit beta-type lev-1): involved in, IMP PMID:15280391; IEA
- gbb-2 (Gamma-aminobutyric acid type B receptor subunit 2): involved in, IMP PMID:18614679
- ain-1 (ALG-1 INteracting protein): involved in, IGI with ced-3 PMID:25432023
- unc-29 (Acetylcholine receptor subunit beta-type unc-29): involved in, IEA
- kin-20 (Casein kinase I isoform delta): involved in, IGI with ssup-72 PMID:31910362; IMP PMID:31910362
- ssup-72 (RNA polymerase II subunit A C-terminal domain phosphatase ssup-72): involved in, IGI with kin-20 PMID:31910362
- ced-3 (Cell death protein 3 subunit p17): involved in, IGI with ain-1 PMID:25432023
- ctn-1 (Alpha-catulin): involved in, IMP PMID:22577143
- acr-2 (Acetylcholine receptor subunit beta-type acr-2): involved in, IMP PMID:20027209; IEA
- eat-16 (RGS domain-containing protein;Regulator of G-protein signaling 7): involved in, IMP PMID:15378064
- tpst-1 (Protein-tyrosine sulfotransferase A): involved in, IMP PMID:15620690
- gpb-2 (Guanine nucleotide-binding protein subunit beta-2): involved in, IMP PMID:11063685; IMP PMID:15378064
- unc-78 (Actin-interacting protein 1): involved in, IGI with unc-60 PMID:11257131; IMP PMID:11257131
- unc-104 (Kinesin-like protein unc-104): involved in, IEA
- hyl-1 (Ceramide synthase hyl-1;TLC domain-containing protein): involved in, IGI with sphk-1 PMID:22588719; IMP PMID:22588719
- cat-2 (Biopterin-dependent aromatic amino acid hydroxylase family profile domain-containing protein;Tyrosine 3-monooxygenase): involved in, IMP PMID:15378064
- dop-3 (Dopamine receptor 3): involved in, IDA PMID:15378064; IGI with dop-1 PMID:15378064; IMP PMID:15378064
- gbb-1 (G-protein coupled receptors family 3 profile domain-containing protein;Gamma-aminobutyric acid type B receptor subunit 1): involved in, IMP PMID:18614679
- unc-63 (Acetylcholine receptor subunit alpha-type unc-63): involved in, IMP PMID:15280391; IMP PMID:20966081
- clhm-1 (Calcium homeostasis modulator protein): involved in, IMP PMID:23884934
- unc-70 (Spectrin beta chain): involved in, IMP PMID:10811831
- sol-1 (Suppressor of lurcher protein 1): involved in, IGI with glr-1 PMID:22958824
- dcap-2 (m7GpppN-mRNA hydrolase dcap-2): involved in, IMP PMID:25061667
- tiar-1 (Cytotoxic granule-associated RNA binding protein tiar-1;RRM domain-containing protein): involved in, IMP PMID:25061667
- unc-30 (Homeobox domain-containing protein;Homeobox protein unc-30): involved in, IMP PMID:11517269
- nfi-1 (Nuclear factor I family protein): involved in, IMP PMID:16242019
- egl-8 (1-phosphatidylinositol 4,5-bisphosphate phosphodiesterase;1-phosphatidylinositol 4,5-bisphosphate phosphodiesterase beta egl-8;Phosphoinositide phospholipase C): involved in, IGI with egl-30 PMID:14704167
- dop-1 (Dopamine receptor 1): involved in, IGI with dop-3 PMID:15378064
- dgk-1 (Diacylglycerol kinase): involved in, IMP PMID:15378064
- pkc-1 (Protein kinase C;Protein kinase C-like 1B): involved in, IMP PMID:17128266
- sphk-1 (Sphingosine kinase 1): involved in, IGI with hyl-1 PMID:22588719; IMP PMID:22588719
- rab-3 (Ras-related protein Rab-3): involved in, IMP PMID:9334382
- sol-2 (CUB domain-containing protein): involved in, IGI with glr-1 PMID:22958824
- unc-17 (Vesicular acetylcholine transporter unc-17): involved in, IMP PMID:8342028
- sep-1 (Separin homolog sep-1): involved in, IMP PMID:21878498
- sup-12 (RRM domain-containing protein): involved in, IGI with unc-60 PMID:15545320
- ace-1 (Acetylcholinesterase 1): involved in, IGI with ace-2 PMID:10438595; IGI with ace-2 PMID:12911746
- spc-1 (Spectrin alpha chain): involved in, IMP PMID:10811831
- plp-1 (Transcriptional activator plp-1): involved in, IMP PMID:25439098
- goa-1 (Guanine nucleotide-binding protein G(o) subunit alpha): involved in, IMP PMID:15378064
- mod-1 (Serotonin-gated chloride channel mod-1): involved in, IMP PMID:23023001
- dcap-1 (mRNA-decapping enzyme 1): involved in, IMP PMID:25061667
- sma-1 (Spectrin beta chain): involved in, IGI with unc-70 PMID:10811831; IMP PMID:12717735

Complexes and other annotated entities (1):
- GABA-B receptor complex: involved in, IMP PMID:18614679

Further genes annotated to more specific terms (231):
abl-1, ace-3, acin-1, acy-1, adr-1, adr-2, aex-3, aex-5, age-1, ahr-1, akt-1, akt-2, apr-1, bar-1, blmp-1, bro-1, cab-1, cacn-1, calf-1, cbp-1, ccb-1, cccp-1, ced-1, ced-10, ced-12,
ced-2, ced-6, ced-7, ceh-10, cfap-20, cfz-2, che-1, clec-38, clec-41, cogc-1, cogc-2, cogc-3, cogc-4, cogc-6, cogc-8, crml-1, cwn-1, cwn-2, D1081.12, D1081.4, daf-11, daf-18, daf-22, daf-25, daf-9,
dat-1, deg-3, dgn-1, dop-2, dyb-1, dyc-1, dys-1, eat-2, eat-4, ebax-1, efn-4, egl-10, egl-19, egl-20, egl-21, egl-27, egl-3, egl-4, egl-43, eipr-1, epi-1, F59C12.3, fat-1, fax-1, fbl-1,
flp-7, gale-1, gcy-12, glr-1, gpb-1, grk-2, gsk-3, hda-1, hlb-1, hlh-12, hlh-2, hse-5, hsp-90, hst-2, ida-1, ilc-17.1, ilcr-1, ilcr-2, ina-1, itr-1, kpc-1, lam-1, lam-2, let-2, let-607,
let-756, lin-10, lin-11, lin-18, lin-44, lon-2, lrp-1, lrp-2, lury-1, mab-20, mab-5, mca-3, mig-1, mig-10, mig-13, mig-14, mig-15, mig-17, mig-2, mig-21, mig-23, mig-32, mig-39, mnm-2, molo-1,
mom-2, mom-5, mps-1, mps-3, mtm-6, mtm-9, nca-2, ncx-9, ndc-80, ndk-1, nep-2, nhr-67, nid-1, npr-22, nsun-1, nsun-5, odr-8, osm-5, pag-3, par-4, pat-2, pat-3, pat-4, pat-6, pde-4,
pdk-1, pdr-1, plc-3, plx-1, plx-2, pmr-1, pop-1, pvf-1, pxn-1, rac-2, rack-1, rap-2, rap-3, rbf-1, rho-1, ric-19, ric-7, rig-6, rnt-1, rpm-1, rund-1, sand-1, sax-3, sem-5, slt-1,
smp-1, smp-2, snet-1, snf-10, snf-6, sop-2, sor-3, spat-3, spd-1, sqv-7, srgp-1, stn-1, sup-17, swan-1, ttx-3, ubr-1, uev-1, unc-112, unc-22, unc-26, unc-31, unc-32, unc-33, unc-36, unc-38,
unc-39, unc-40, unc-41, unc-44, unc-5, unc-52, unc-53, unc-6, unc-64, unc-7, unc-79, unc-80, unc-83, unc-84, unc-89, unc-9, unc-97, usp-46, vab-1, vab-3, vab-8, vav-1, vps-50, vps-51, vps-52,
vps-53, wdr-20, wdr-48, wip-1, Y71H2AM.12, zmp-2

GO term: regulation of locomotion
Any process that modulates the frequency, rate or extent of locomotion of a cell or organism.
Identifier: GO:0040012
Parent terms: is a regulation of biological process
Regulates: regulates locomotion
Child terms with annotated genes: negative regulation of locomotion (33); positive regulation of locomotion (117); regulation of backward locomotion (11); regulation of forward locomotion (6); regulation of chemotaxis (58); regulation of locomotion involved in locomotory behavior (30); regulation of cell motility (107)
